# Alzheimer's disease

Organism: Homo sapiens
Source: Rat Genome Database disease ontology annotations
Evidence codes: EXP inferred from experiment; IAGP association of genotype and phenotype; IDA direct assay; IEA electronic annotation; IEP expression pattern; IMP mutant phenotype; ISO sequence orthology; ISS sequence or structural similarity

A tauopathy that is characterized by memory lapses, confusion, emotional instability and progressive loss of mental ability and results in progressive memory loss, impaired thinking, disorientation, and changes in personality and mood starting and leads in advanced cases to a profound decline in cognitive and physical functioning and is marked histologically by the degeneration of brain neurons especially in the cerebral cortex and by the presence of neurofibrillary tangles and plaques containing beta-amyloid.

Genes annotated directly (476):
- A2M: EXP from CTD PMID:15023809; IAGP PMID:12966032; IAGP PMID:14675603; 1 more | onset, IAGP PMID:12133586
- ABAT: IDA PMID:1627256
- ABCA1: IAGP PMID:15024730
- ABCA7: EXP from CTD PMID:21460840; IAGP from ClinVar PMID:25741868
- ABCB1: ISO PMID:25991605
- ABCC1: ISO PMID:25991605
- ABI3 (ABI family member 3): EXP from CTD PMID:28714976
- ABL1: ISO PMID:19700222
- ACADVL: IEP PMID:25260493
- ACE: EXP from CTD PMID:10643899; IEA from GAD PMID:15118671; ISO PMID:19080340
- ACHE: EXP from CTD PMID:22944069; IMP PMID:16581404
- ADAM10: EXP from CTD PMID:30820047; ISO PMID:23296102; ISO PMID:24792732
- ADAM17: ISO PMID:24792732 | onset, IAGP PMID:29988083
- ADAM2: IEP PMID:10686596
- ADAM9: ISO PMID:24792732
- ADAMTS1: EXP from CTD PMID:30820047
- ADIPOQ: IEP PMID:20727007; IEP PMID:22213409
- ADNP: ISO PMID:17720885; ISO PMID:18199809
- ADRA1A: susceptibility, IAGP PMID:114750
- ADRB3: IAGP PMID:17440948
- AGER: IDA PMID:22415896; IEP PMID:8751438; ISO PMID:22745485; 2 more | treatment, ISO PMID:21593432
- AGT: IEP PMID:21297254
- AGTR1: IEP PMID:8666063 | treatment, IMP PMID:21929736
- AIF1: IEP PMID:16340083; ISO PMID:19084047
- AIFM1: IEP PMID:22536549; ISO PMID:24915960
- AKAP5: IEP PMID:10460255
- AKR7A2: IEP PMID:11597610
- AKT1: ISO PMID:18023354
- ALDH2: onset, IAGP PMID:15126281
- ALOX15 (arachidonate 15-lipoxygenase): IEP PMID:15111312; ISO PMID:20570249
- AMBRA1: ISO PMID:23910655
- AMFR: EXP from CTD PMID:22313999
- ANG: severity, IEP PMID:22449478
- ANXA5: IEP PMID:20648654; ISO PMID:20648654
- AOC3: severity, IEP PMID:17393059
- APBB1: IEP PMID:10723070 | susceptibility, IAGP PMID:12727304; IAGP PMID:9799084
- APBB2: onset, IAGP PMID:15714520
- APC: IEP PMID:11547943
- APH1A: treatment, ISO PMID:29926633
- APH1B (aph-1B gamma-secretase subunit): EXP from CTD PMID:33589840
- APLP2: ISO PMID:8086458
- APOA1: resistance, IEP PMID:19863188; IMP PMID:20847045
- APOA4: IAGP PMID:16013913; IAGP PMID:9272683; ISO PMID:21356380
- APOC1: EXP from CTD PMID:29107063; IAGP PMID:11825674
- APOD (apolipoprotein D): IEP PMID:9751198
- APOE: EXP from CTD PMID:19734902; IAGP from ClinVar PMID:10213549; IEP PMID:22020632; 2 more | susceptibility, IAGP PMID:10027549; IAGP PMID:20574532 | treatment, ISO PMID:20088507
- APP: EXP from CTD PMID:12192006; IAGP from ClinVar; IAGP from ClinVar PMID:10097173; 26 more | susceptibility, IAGP PMID:16369530 | treatment, ISO PMID:29568075; ISO PMID:38078339
- AQP4: IEP PMID:21107133
- ARC (activity regulated cytoskeleton associated protein): EXP from CTD PMID:18503570
- ASS1: IEP PMID:11556547
- ATF2: IEP PMID:15878807; IEP PMID:9138733
- ATM (ATM serine/threonine kinase): disease progression, IEP PMID:23861893
- ATP5F1A: EXP from CTD PMID:19374891 | onset, ISO PMID:19374891 | treatment, ISO PMID:25561935
- ATP5F1D: IEP PMID:28474567
- ATP5MG: IEP PMID:28474567
- ATP5PO: IEP PMID:30266287 | treatment, ISO PMID:30266287
- ATP6V0E1: ISO PMID:23211594
- ATP7A (ATPase copper transporting alpha): ISO PMID:20027333
- ATR: IEP PMID:23861893
- BACE1: EXP from CTD PMID:16407166 | susceptibility, IAGP PMID:12824768 | treatment, ISO PMID:28763060; ISO PMID:29038004
- BACE1-AS: IEP PMID:29316899
- BACE2 (beta-secretase 2): IEP PMID:22074738 | susceptibility, IAGP PMID:16023140
- BAD: IEP PMID:9507158 | treatment, ISO PMID:15339646
- BAIAP2: IEP PMID:23537733
- BAK1: IEP PMID:9507158
- BARHL1: IEP PMID:28956815
- BAX: EXP from CTD PMID:18077176; IEP PMID:8990132; ISO PMID:16265626; 1 more | treatment, ISO PMID:21585051; ISO PMID:29587274; ISO PMID:29777699
- BCAN: ISO PMID:20180882
- BCHE: EXP from CTD PMID:23022600; IAGP PMID:22012848 | severity, IEP PMID:16973370
- BCL2: EXP from CTD PMID:18077176; IEP PMID:9507158; ISO PMID:16265626; 1 more | treatment, ISO PMID:21585051; ISO PMID:26897372; ISO PMID:29587274; 1 more
- BCL2L1: IEP PMID:9507158
- BCL2L2: IEP PMID:15147516 | treatment, ISO PMID:20460763
- BDNF: EXP from CTD PMID:17344400; IAGP PMID:23215636; IEP PMID:12654514; 2 more | onset, IAGP PMID:18780967 | treatment, ISO PMID:24877042; ISO PMID:30776009; ISO PMID:33352241
- BECN1: IEP PMID:18497889; ISO PMID:20863706
- BIN1 (bridging integrator 1): EXP from CTD PMID:21460841
- BMP4: ISO PMID:19463786
- BPTF: IEP PMID:9792236
- BRIP1: IEP PMID:25391381
- C1QB: IEP PMID:1362796
- C2: IAGP PMID:22300950
- C3: IAGP PMID:22300950
- C5AR1: IEP PMID:12759460
- CACNA1C: ISO PMID:23403102
- CALM1 (calmodulin 1): EXP from CTD PMID:11470324; IEP PMID:11470324
- CALML5: IEP PMID:11470324
- CAMK2A: IEP PMID:15621017
- CAPN1: IEP PMID:11231011 | onset, IEP PMID:8622780
- CAPN2: IEP PMID:9654354
- CASP1: IEP PMID:12633148
- CASP12: treatment, ISO PMID:29126976
- CASP2: IEP PMID:12633148
- CASP3: EXP from CTD PMID:18077176; IEP PMID:10319819; IEP PMID:12633148 | treatment, ISO PMID:29587274; ISO PMID:29642617; ISO PMID:29777699
- CASP5: IEP PMID:12633148
- CASP6: IEP PMID:12633148
- CASP7: IAGP PMID:26621834; IEP PMID:12633148
- CASP8: IEP PMID:12633148; IEP PMID:16772874 | treatment, ISO PMID:29642617
- CASP9: IEP PMID:12633148 | treatment, ISO PMID:29777699
- CASS4 (Cas scaffold protein family member 4): EXP from CTD PMID:30320580
- CAST: IEP PMID:19020018; ISO PMID:20595388
- CAV1: ISS from MouseDO
- CCDC6 (coiled-coil domain containing 6): EXP from CTD PMID:33589840
- CCL5: IEP PMID:18440671
- CCNG1 (cyclin G1): IEP PMID:12214116
- CCR1: severity, IEP PMID:14595653
- CCR5: IEP PMID:9665462; ISO PMID:15979806
- CD2AP: EXP from CTD PMID:21460840
- CD33 (CD33 molecule): EXP from CTD PMID:21460840
- CD36: IEP PMID:16563568
- CD40: ISO PMID:21414686
- CD40LG: IEP PMID:11755016; ISO PMID:11755016
- CDC42: IEP PMID:10817927
- CDK5: IAGP PMID:15917097 | treatment, ISO PMID:28085018; ISO PMID:28269780
- CDK5R1: IAGP PMID:19154537; IEP PMID:28578378; ISO PMID:24725413
- CDK7: IEP PMID:11124424
- CEBPA: IEP PMID:14769913; ISO PMID:21492414
- CEBPB (CCAAT enhancer binding protein beta): IEP PMID:12391607 | treatment, ISO PMID:23911420
- CFTR (CF transmembrane conductance regulator): IEP PMID:14757935
- CHAT: IAGP PMID:12401548; ISO PMID:16834974
- CHRNA4: IEP PMID:15465084
- CHRNA7: EXP from CTD PMID:18071042; IEP PMID:15465084
- CHRNB2: EXP from CTD PMID:17192785
- CIB1: ISO PMID:15885068
- CLOCK: susceptibility, IAGP PMID:23357097; IAGP PMID:23781009; IAGP PMID:23912676
- CLU: EXP from CTD PMID:19734902; IEP PMID:9560017
- CNP (2',3'-cyclic nucleotide 3' phosphodiesterase): ISO PMID:21918687
- COX7C: IEP PMID:28474567
- CR1: EXP from CTD PMID:19734903
- CREBBP: treatment, ISO PMID:17760871; ISO PMID:21149712
- CRH: EXP from CTD PMID:7477348; IEP PMID:7477348
- CRP: ISO PMID:22202667
- CSF1R: IAGP from ClinVar PMID:30279455
- CSNK1A1: IEP PMID:10514399
- CSNK1D: IEP PMID:10514399 | severity, IEP PMID:10814741
- CSNK1E (casein kinase 1 epsilon): IEP PMID:10514399
- CST3: EXP from CTD PMID:17192785; IEP PMID:15907478 | susceptibility, IEP PMID:18824671
- CTNNB1: IEP PMID:15781969; ISO PMID:11226152 | treatment, ISO PMID:12610652
- CTSD: IAGP PMID:11304834; IEP PMID:15907478
- CTSS: IEP PMID:7717452
- CYP19A1: IAGP PMID:16882736; IEP PMID:18180323
- CYP2D6: EXP from CTD PMID:7574463
- CYP46A1: EXP from CTD PMID:19286353; IAGP PMID:12232784
- DBN1: IEP PMID:8838578; ISO PMID:17912741 | disease progression, IEP PMID:18338803
- DDR1: treatment, ISO PMID:28863860
- DHCR24: EXP from CTD PMID:23042211
- DLG4: IEP PMID:24156266
- DLST: susceptibility, IAGP PMID:10227647
- DNM1: IEP PMID:20847448; ISO PMID:20847448
- DNM1L: IEP PMID:19605646
- DPYSL2: EXP from CTD PMID:19374891
- DRD1: IEP PMID:17182012
- DRD2 (dopamine receptor D2): IEP PMID:11087905
- DRD3: IEP PMID:17182012
- DRD4: IEP PMID:17182012
- DRD5: IEP PMID:17182012
- DYNC1H1 (dynein cytoplasmic 1 heavy chain 1): IEP PMID:9402150
- E2F1 (E2F transcription factor 1): IEP PMID:11939591
- ECE1: IAGP PMID:15340356
- EEF1A2: IEP PMID:8750861
- EEF2: IEP PMID:1331687
- EEF2K: IEP PMID:16098202
- EGF: IEP PMID:21875409
- EGFR: treatment, ISO PMID:23019586
- EGR1: IEP PMID:21489990 | treatment, ISO PMID:21969301; ISO PMID:23642031
- EIF2AK2: IDA PMID:15567511; ISO PMID:24315369
- EIF2S1: EXP from CTD PMID:17406652; IDA PMID:16691116; ISO PMID:24315369 | severity, IEP PMID:16954686
- ELK1: IEP PMID:20126313
- ENO1: EXP from CTD PMID:19374891; IDA PMID:17387692
- EP300: IEP PMID:23585551
- EPHA1: EXP from CTD PMID:21460840
- EPHA4: IEP PMID:19542617; ISO PMID:19542617
- EPHB2: ameliorates, ISO PMID:21113149
- EPHX1: IEP PMID:16630050
- EPO: treatment, IDA PMID:22004348; IDA PMID:23813967
- EPOR: IEP PMID:17483696
- ERCC2: IEP PMID:9714461
- ERCC3: IEP PMID:9714461
- ESR1 (estrogen receptor 1): EXP from CTD PMID:17192785; IAGP PMID:10558867
- ESR2 (estrogen receptor 2): IEP PMID:15082146; ISO PMID:15916731 | susceptibility, IAGP PMID:15944651; IAGP PMID:17132983
- F2: EXP from CTD PMID:8333868
- FABP3: IEP PMID:15068254
- FADD (Fas associated via death domain): IEP PMID:16085017
- FAS: IAGP PMID:11129341; IEP PMID:12742739
- FGF1: IEP PMID:20079650
- FGFR1: IEP PMID:9748519
- FIS1 (fission, mitochondrial 1): IEP PMID:19605646
- FOXO3: IEP PMID:23153928; IEP PMID:23585551; ISO PMID:23661003; 1 more
- FXYD6: IEP PMID:19760337
- FYN: IAGP PMID:14999081; IEP PMID:15708437
- GAPDH (glyceraldehyde-3-phosphate dehydrogenase): IAGP PMID:18340469; IDA PMID:17387692; IEP PMID:28087189; 1 more | onset, IAGP PMID:15507493 | susceptibility, IAGP PMID:20864222
- GAPDHS (glyceraldehyde-3-phosphate dehydrogenase, spermatogenic): EXP from CTD PMID:17192785 | onset, IAGP PMID:15507493
- GCG: IDA PMID:23035082
- GDNF: IEP PMID:22081608 | treatment, ISO PMID:30776009
- GHRH: treatment, ISO PMID:23211425
- GLUD1: IEP PMID:16298240; IEP PMID:16341942
- GLUL: IDA PMID:12160938; IEP PMID:1361232
- GNAS (GNAS complex locus): IEP PMID:8012802
- GRIN1: IEP PMID:24156266
- GRIN2A: IEP PMID:24156266
- GRIN2B (glutamate ionotropic receptor NMDA type subunit 2B): IAGP PMID:18983893; IAGP PMID:24292895; IEP PMID:24156266
- GRK5 (G protein-coupled receptor kinase 5): ISO PMID:18522748
- GRN (granulin precursor): IAGP from ClinVar PMID:16199547; IAGP PMID:18565828; IAGP PMID:19016491; 1 more | onset, IAGP PMID:20142525 | severity, ISO PMID:19557827
- GSK3A: treatment, ISO PMID:18410522; ISO PMID:22623685
- GSK3B: EXP from CTD PMID:17409235; IAGP PMID:19154537; IAGP PMID:24101602; 2 more | treatment, ISO PMID:22048123; ISO PMID:22623685; ISO PMID:27893738; 1 more
- GSR (glutathione-disulfide reductase): IEP PMID:10096042; IEP PMID:17721818 | treatment, ISO PMID:19374888; ISO PMID:21376020
- GSS: IDA PMID:15693022
- GSTK1 (glutathione S-transferase kappa 1): ISO PMID:28495476
- GSTM3: IAGP PMID:18423940; IEP PMID:15621212
- GSTO1: onset, IAGP PMID:14570706 | susceptibility, IAGP PMID:20818931
- GSTO2: onset, IAGP PMID:14570706
- GSTP1: IAGP PMID:24584466; ISO PMID:23211594 | onset, IAGP PMID:17911365 | susceptibility, IAGP PMID:15805147
- GSTT1: onset, IAGP PMID:17911365 | susceptibility, IAGP PMID:10215103
- GUCY1B1: IEP PMID:15571982
- HADHA: IEP PMID:25260493
- HADHB: IEP PMID:11430884
- HBA1: ISO PMID:21428213
- HBA2: ISO PMID:21428213
- HDAC2: ISO PMID:22388814
- HFE: EXP from CTD PMID:15060098; IAGP PMID:15060098
- HIF1A: IEP PMID:16627934; ISO PMID:21904637
- HLA-DRB1: IMP PMID:21473952
- HLA-DRB5: EXP from CTD PMID:27713094
- HMGB1: ISO PMID:23905994
- HMGCR: IMP PMID:17724290
- HMOX1: EXP from CTD PMID:11144356; IEP PMID:7778849
- HNRNPA1: IEP PMID:22628224
- HNRNPA2B1: IEP PMID:22628224
- HRAS: IEP PMID:10661494
- HSD17B10: IEP PMID:9338779; ISO PMID:11869808 | treatment, ISO PMID:21307267
- HSD17B3: IEP PMID:18180323
- HSD3B2 (hydroxy-delta-5-steroid dehydrogenase, 3 beta- and steroid delta-isomerase 2): IEP PMID:18180323
- HSF1: ISO PMID:23665061; ISO PMID:24849358
- HSP90AA1: IEP PMID:23948885
- HSPA1A: IAGP PMID:15832029
- HSPA1B: disease progression, IAGP PMID:12967056
- HSPA9: IEP PMID:17050040; ISO PMID:17050040
- HSPB1: ISO PMID:25772164
- HSPD1: IEP PMID:22753410; ISO PMID:15802185; ISO PMID:22753410
- HTR1A: IEP PMID:20508993
- HTR2A: treatment, ISO PMID:26889223
- HTR6: susceptibility, IAGP PMID:10624811
- HTRA2: IEP PMID:21163861
- ICAM1: IAGP PMID:12498973
- IDE (insulin degrading enzyme): EXP from CTD PMID:17192785; IEP PMID:26963025; IEP PMID:28164769; 1 more | treatment, ISO PMID:28157092; ISO PMID:28447730; ISO PMID:28553348; 2 more
- IGF1: EXP from CTD PMID:15750215; IEP PMID:24301648; ISO PMID:23740209 | onset, IEP PMID:24054991; ISO PMID:24301648 | susceptibility, IAGP PMID:23089282 | treatment, IDA PMID:10399774
- IGF1R: EXP from CTD PMID:15750215; ISO PMID:16274856; ISO PMID:18479783; 2 more | severity, IEP PMID:18479783; ISO PMID:16274856 | treatment, ISO PMID:23562514
- IGF2: EXP from CTD PMID:15750215; IEP PMID:24685003; ISO PMID:16627931; 1 more | treatment, ISO PMID:21040071
- IGF2R: EXP from CTD PMID:15750215
- IGFBP2: IEP PMID:18479783
- IGFBP3: IEP PMID:23473966; ISO PMID:24964199 | treatment, IDA PMID:10399774
- IKBKB: treatment, ISO PMID:24380241
- IL10: susceptibility, IAGP PMID:14746878 | treatment, ISO PMID:21803105
- IL1A: IEP PMID:9775393 | disease progression, IAGP PMID:11402127 | susceptibility, IAGP PMID:10716257
- IL1B: EXP from CTD PMID:18675847; IAGP PMID:18830724; IAGP PMID:24022074; 2 more | onset, IEP PMID:16600299 | treatment, IMP PMID:24874542; ISO PMID:23378761; ISO PMID:29447949
- IL2: IDA PMID:8915041 | severity, IEP PMID:8586980
- IL3: IEP PMID:17934472; IEP PMID:18769539
- IL33: ISS from MouseDO
- IL4: IAGP PMID:20213229
- IL6: treatment, ISO PMID:27088818
- IL6R: IAGP PMID:20197062; IEP PMID:12664314
- IL6ST (interleukin 6 cytokine family signal transducer): IEP PMID:10095017
- IL7: IEP PMID:22571981
- INPP5D: EXP from CTD PMID:30320580
- INS: EXP from CTD PMID:15750215; ISO PMID:17448147
- INS-IGF2: ISO PMID:17448147
- INSR (insulin receptor): EXP from CTD PMID:24055495; IEP PMID:18479783; ISO PMID:16627931 | treatment, ISO PMID:23011726
- IQCK: EXP from CTD PMID:30820047
- IREB2: IAGP PMID:16914832
- IRS1: IEP PMID:22476197; ISO PMID:22476196; ISO PMID:22527777 | severity, IAGP PMID:24589556; IEP PMID:18479783 | treatment, ISO PMID:23011726; ISO PMID:23660953
- IRS2: ISO PMID:19487308; ISO PMID:24887203 | severity, IEP PMID:18479783
- ITPR1: IEP PMID:8819138
- JAK2 (Janus kinase 2): treatment, ISO PMID:18813209
- KCNC1: ISO PMID:21912965
- KCNC4: IEP PMID:15485486; ISO PMID:21912965
- KCNMA1: onset, IAGP PMID:21480501
- KL: treatment, ISO PMID:23973442
- KLC1: susceptibility, IAGP PMID:15364413; IAGP PMID:19911314
- KLK6: IAGP PMID:12074831; IAGP PMID:12480753
- L1CAM: IEP PMID:16298234
- LDLR: IAGP PMID:15585340; IAGP PMID:15689450; IAGP PMID:17239995; 1 more
- LEP: EXP from CTD PMID:20157255; IEP PMID:9755363 | treatment, ISO PMID:25296496
- LIPC (lipase C, hepatic type): IAGP PMID:17175070
- LPA: IEP PMID:15211075
- LPL: IAGP PMID:10206232; IAGP PMID:15331147; IAGP PMID:16013913; 1 more | severity, IAGP PMID:16965549
- LRP1: IAGP PMID:9635959; ISO PMID:19150622; ISS from MouseDO | treatment, ISO PMID:29115637
- LRP1B: onset, ISO PMID:23150673
- LRP8: IAGP PMID:12399018
- LRPAP1: onset, IAGP PMID:11425005
- MAOA: IDA PMID:1627256
- MAOB: EXP from CTD PMID:21075085; IDA PMID:1627256
- MAP2 (microtubule associated protein 2): ISO PMID:22083255
- MAPK1: onset, IEP PMID:24334724 | treatment, ISO PMID:28079060
- MAPK10: IEP PMID:11208906
- MAPK14: ISO PMID:20529587 | treatment, ISO PMID:17784957
- MAPK3: treatment, ISO PMID:28079060
- MAPK8: disease progression, IEP PMID:11208906
- MAPK9: IEP PMID:11208906
- MAPT: EXP from CTD PMID:12852432; IAGP from ClinVar PMID:10514099; IAGP from ClinVar PMID:30279455; 4 more | onset, IAGP PMID:18587238; IAGP PMID:23116876 | treatment, IMP PMID:19252918; ISO PMID:27060945; ISO PMID:28342971
- MBL2: IEP PMID:9631454 | susceptibility, IAGP PMID:23348713
- MCM2: IDA PMID:19946466; ISO PMID:17070803
- MDM4: disease progression, IEP PMID:23861893
- MFN1: IEP PMID:19605646
- MFN2: IEP PMID:19605646; ISO PMID:28302704
- MIR100: EXP from CTD PMID:25992776
- MIR124-3: ISO from CTD PMID:28867212
- MIR132: IEP PMID:23585551
- MIR146A: EXP from CTD PMID:22099153
- MIR212: IEP PMID:23585551
- MIR296 (microRNA 296): EXP from CTD PMID:25992776
- MIR3622B: EXP from CTD PMID:25992776
- MIR375: EXP from CTD PMID:25992776
- MIR4467: EXP from CTD PMID:25992776
- MIR505 (microRNA 505): EXP from CTD PMID:25992776
- MIR708 (microRNA 708): EXP from CTD PMID:25992776
- MIR766: EXP from CTD PMID:25992776
- MME: IAGP PMID:15860464; IAGP PMID:17928142; IAGP PMID:22493749; 4 more | onset, IAGP PMID:28294061 | severity, IDA PMID:19606063 | treatment, ISO PMID:20141738; ISO PMID:25416980
- MMP2: IEP PMID:21875409
- MMP9: IEP PMID:17697439
- MPO: EXP from CTD PMID:15023809; IAGP from ClinVar; IAGP from ClinVar PMID:25741868
- MRE11: IEP PMID:15337312
- MRTFA: ISO PMID:27387387
- MS4A4A: EXP from CTD PMID:21460841
- MT-ND1: IAGP from ClinVar PMID:15972314; IEP PMID:15075441
- MT-ND2: IAGP PMID:1370613
- MT-ND4: IEP PMID:10447460
- MT1X: ISO PMID:22766972
- MT2A: ISO PMID:16914836; ISO PMID:22766972
- MT3: IDA PMID:19619132; IEP PMID:10595827; IEP PMID:1464312; 1 more
- MTHFR: EXP from CTD PMID:17192785
- NAE1: IEP PMID:14557245
- NAPB: IEP PMID:11244216
- NBN (nibrin): IEP PMID:15337312
- NCAM1: ISO PMID:31028587
- NCF2: IDA PMID:10873554
- NCK2: EXP from CTD PMID:33589840
- NCSTN (nicastrin): EXP from CTD PMID:17192785; IAGP PMID:19394408; IAGP PMID:19840113; 2 more | onset, IAGP PMID:11992262
- NDUFA2 (NADH:ubiquinone oxidoreductase subunit A2): IEP PMID:28474567
- NDUFA5: IEP PMID:19760337
- NDUFA6: IEP PMID:26943237
- NDUFB3: IEP PMID:28474567
- NDUFB8: IEP PMID:14570706
- NDUFS3: onset, IEP PMID:28242297
- NECTIN2: EXP from CTD PMID:29107063; IAGP PMID:22159054
- NEFL: IEP PMID:29368621; IEP PMID:29391125
- NEFM (neurofilament medium chain): IDA PMID:17687114
- NFE2L2 (NFE2 like bZIP transcription factor 2): ISO PMID:23771816 | onset, IAGP PMID:20064547 | treatment, IMP PMID:19805328; ISO PMID:22913737
- NGB: treatment, ISO PMID:23428737
- NGF: ISO PMID:21368378
- NGFR: IAGP PMID:18780967; IEP PMID:10683291; IEP PMID:2557638; 2 more | treatment, ISO PMID:19070649; ISO PMID:23545424
- NOG: ISO PMID:19463786
- NOS1: IAGP PMID:17418914; IEP PMID:10964481; IEP PMID:12384247 | susceptibility, IAGP PMID:21098972
- NOS2: IEP PMID:12384247; ISO PMID:16908860; ISO PMID:21163295
- NOS3: EXP from CTD PMID:10514107; IAGP from ClinVar PMID:25741868; IEP PMID:12384247; 1 more | onset, IAGP PMID:10514107
- NPY (neuropeptide Y): EXP from CTD PMID:11709213; IEP PMID:8592643 | treatment, ISO PMID:22266216
- NRG1: IEP PMID:12528817; IEP PMID:29914798; ISO PMID:27558862 | disease progression, IEP PMID:29295823
- NRGN: IEP PMID:9329454
- NRP1: ISO PMID:34745215 | severity, IEP PMID:34745215
- NTF3 (neurotrophin 3): IAGP PMID:9502217
- NTN1: treatment, ISO PMID:30066400
- NTRK1: IAGP PMID:18780967 | disease progression, IEP PMID:21397006
- NTRK2: IAGP PMID:18780967; ISO PMID:21900882 | treatment, ISO PMID:24877042; ISO PMID:33352241
- NUDT1: IEP PMID:21538080
- OPA1: IEP PMID:19605646
- PAK1: IEP PMID:18347024
- PARP1: ISO PMID:21616968; ISO PMID:22051244 | susceptibility, IAGP PMID:17290104; IAGP PMID:20486200
- PAWR: IEP PMID:9701251
- PCDH11X: EXP from CTD PMID:19136949; IAGP from ClinVar PMID:29476165
- PCK1: IAGP PMID:17440948 | disease progression, IAGP PMID:20574532
- PCMT1: IEP PMID:8736634
- PCSK1N: IEP PMID:14746899
- PDE2A: treatment, ISO PMID:22771768
- PDGFB: IEP PMID:22279551
- PEBP1: IEP PMID:7770119; ISO PMID:15941609 | onset, IEP PMID:10210891; IEP PMID:11853019
- PGRMC1: EXP from CTD PMID:25390692
- PHACTR2: IEP PMID:20590401
- PICALM: EXP from CTD PMID:19734902
- PIK3CG: ISO PMID:20025958
- PIK3R1: onset, IAGP PMID:12185156
- PILRA: EXP from CTD PMID:33589840
- PIN1: ISS from MouseDO
- PLAU: EXP from CTD; IAGP PMID:18076107; IEP PMID:21790972; 2 more
- PLCB1: IEP PMID:8534418; ISS from MouseDO
- PLCD1: IEP PMID:8534418
- PLCG1: IEP PMID:8534418
- PLCG2: EXP from CTD PMID:28714976
- PNMT: onset, IAGP PMID:11378842
- PON1: IAGP PMID:16319130
- PON2: IAGP PMID:11803456; IAGP PMID:16319130
- PON3: IAGP PMID:16319130
- PPARA: IAGP PMID:12938026
- PPARG: EXP from CTD PMID:15993441 | susceptibility, IAGP PMID:17440948
- PPARGC1A (PPARG coactivator 1 alpha): ISO PMID:22510382; ISO PMID:22540007 | disease progression, IEP PMID:19273754
- PPP1R9B: ISO PMID:23764848 | severity, IEP PMID:23764848
- PPP2R2B: IAGP PMID:21029765
- PPP3R1: ISO PMID:21223993 | disease progression, IAGP PMID:23727081
- PRKCB: IEP PMID:8534418
- PRKN: IEP PMID:19716418 | treatment, ISO PMID:24105468
- PRNP: EXP from CTD PMID:17192785; IAGP from ClinVar PMID:10581230
- PSEN1: EXP from CTD PMID:15622541; IAGP from ClinVar; IAGP from ClinVar PMID:10075646; 7 more
- PSEN2: EXP from CTD PMID:12925374; IAGP from ClinVar PMID:11723295; IAGP from ClinVar PMID:14623725; 1 more | severity, IAGP PMID:10976645
- PTGER4 (prostaglandin E receptor 4): ISO PMID:22044482
- PTGS1: IEP PMID:10560656; ISO PMID:20157512; ISO PMID:21701788
- PTGS2: IEP PMID:8892355; IEP PMID:9740394; ISO PMID:21701788
- PTK2B: EXP from CTD PMID:33589840
- PTPN5: IEP PMID:20427654; ISO PMID:16237174 | severity, ISO PMID:20956308
- PYY: EXP from CTD PMID:11709213
- RCAN1: IDA PMID:11483593
- REG1A: IEP PMID:2394826
- RELN: EXP from CTD PMID:20610758; IEP PMID:12645087; IEP PMID:20025970
- RUNX1: IAGP PMID:20946940
- S100B: ISO PMID:20953641; ISO PMID:21080947 | severity, IEP PMID:20105309; IMP PMID:19705461
- SELL: severity, IEP PMID:21484243
- SELP (selectin P): severity, IEP PMID:21484243
- SERPINE2: IDA PMID:2813392
- SERPINF1: IEP PMID:28320113; ISO PMID:17073149
- SHC1: ISO PMID:15837797
- SIRT1 (sirtuin 1): ISO PMID:17581637 | treatment, ISO PMID:16751189
- SIRT3: IEP PMID:23139766
- SLC18A3: ISO PMID:21333939
- SLC1A2: treatment, ISO PMID:38078339
- SLC25A4: IEP PMID:21958963
- SLC2A1: IEP PMID:8179300
- SLC2A3: IEP PMID:8179300
- SLC2A4: EXP from CTD PMID:24055495
- SLC30A4: EXP from CTD PMID:16580781
- SLC30A6: EXP from CTD PMID:16580781
- SLC8A1: IEP PMID:21382638
- SLC8A2: IEP PMID:21382638
- SLC8A3: IEP PMID:21382638
- SNAP91: IEP PMID:20847448; ISO PMID:20847448
- SNAR-I (small NF90 (ILF3) associated RNA I): EXP from CTD PMID:30320580
- SNCA: IEP PMID:18577885; IMP PMID:11572944
- SNCB: IEP PMID:11578596
- SNCG: IEP PMID:18577885
- SNRNP70: IEP PMID:24023061
- SNRPA: IEP PMID:24023061
- SOD1: IEP PMID:22072713; ISO PMID:20027333; ISO PMID:22072713
- SOD2: EXP from CTD PMID:19374891; IDA PMID:16369462
- SORL1: IDA PMID:15313836
- SPINT1: IEP PMID:9743567
- SPRED2: EXP from CTD PMID:33589840
- STAT3: IDA PMID:18813209; ISO PMID:18813209
- STOX1: severity, IEP PMID:20110611
- SYP: IEP PMID:20847448; ISO PMID:20847448
- TAP2: susceptibility, IAGP PMID:16595160
- TARDBP: IEP PMID:21376022; ISO PMID:21070634
- TBP: IEP PMID:15193429
- TDO2: treatment, ISO PMID:27190010
- TF: EXP from CTD PMID:15060098; IAGP from ClinVar PMID:25741868
- TFAM: EXP from CTD PMID:17192785; IAGP PMID:21799244 | susceptibility, IAGP PMID:17537576
- THBD: IEP PMID:15760641
- TIMP2: IEP PMID:12614934
- TLR4: IAGP PMID:16157451
- TMED10: IEP PMID:18652896
- TNF: EXP from CTD PMID:17192785; IAGP from ClinVar; IAGP PMID:12962917; 3 more | onset, IAGP PMID:16516271 | susceptibility, IAGP PMID:18992723
- TNFRSF1A: IEP PMID:20110607; IEP PMID:21978728; ISO PMID:17724122
- TNFRSF1B: IEP PMID:20110607; IEP PMID:21978728
- TOMM40: EXP from CTD PMID:27023435
- TP53: ISO PMID:17581637
- TPH1: IAGP PMID:15182943
- TPI1: EXP from CTD PMID:19374891
- TPP1: EXP from CTD PMID:10320038
- TREM2: EXP from CTD PMID:24663666
- TSC2: IEP PMID:16341938
- TSPAN14: EXP from CTD PMID:33589840
- TTR: IDA PMID:16552785
- UCHL1: IDA PMID:14722078
- UCP1: IEP PMID:24498895
- UQCRC1 (ubiquinol-cytochrome c reductase core protein 1): IDA PMID:26943237; IEP PMID:11130185
- VCP: IAGP from ClinVar PMID:30279455
- VEGFA: EXP from CTD PMID:15732116; IAGP PMID:15732116
- VIM: IEP PMID:19728994; ISO PMID:19728994
- VLDLR: IAGP PMID:7550352
- VSNL1: EXP from CTD PMID:25806004
- WT1: IDA PMID:12914969
- WWOX: EXP from CTD PMID:30820047
- XRN1: susceptibility, IAGP PMID:22984654

Shown not to apply (26):
- PLAU : no association, IAGP PMID:19889475
- GRIN2B : no association, IAGP PMID:18303265; IAGP PMID:18983893; IAGP PMID:24292895
- A2M : no association, IAGP PMID:10319853; IAGP PMID:10936700; IAGP PMID:12966032
- LRP8 : no association, IAGP PMID:20208369
- LIPC : no association, IAGP PMID:17175070
- GSTO2 : no association, IAGP PMID:15917099
- APBB1 : no association, IAGP PMID:11099823
- IL1A : no association, IAGP PMID:19158434
- IL1B : no association, IAGP PMID:18830724; IAGP PMID:20413850
- NOS1 : no association, IAGP PMID:17418914
- TNFRSF1A : no association, IEP PMID:17267158
- LPL : no association, IAGP PMID:12133567; IAGP PMID:27897113
- GSTO1 : no association, IAGP PMID:15917099
- IL6R : no association, IAGP PMID:20197062
- MT-ND2 : no association, IAGP PMID:1352971
- APOA4 : no association, IAGP PMID:10559562
- PPARA : no association, IAGP PMID:17850927
- APOE : no association, IAGP PMID:18057979
- BDNF : no association, IAGP PMID:16565926; IAGP PMID:16627933
- MAPT : no association, IAGP PMID:19308965
- LDLR : no association, IAGP PMID:16378661; IAGP PMID:16741934
- NCSTN : no association, IAGP PMID:11992262; IAGP PMID:14642438; IAGP PMID:15157994; 1 more
- PPARG : no association, IAGP PMID:18573313
- TNF : no association, IAGP PMID:15468911; IAGP PMID:18834925
- NGFR : no association, IAGP PMID:22236693
- MME : no association, IAGP PMID:11849775; IAGP PMID:12527400; IAGP PMID:17928142; 2 more

Further genes annotated to more specific terms (2):
- KIF5C (kinesin family member 5C)
- SORCS1 (sortilin related VPS10 domain containing receptor 1)

Identifier: DOID:10652
Synonyms: acute confusional senile dementia; AD; Alzheimer dementia (AD); Alzheimer disease; Alzheimer Sclerosis; Alzheimers dementia
Parent terms: is a dementia; is a tauopathy
Child terms with annotated genes: Alzheimer's disease 1 (6); Alzheimer's disease 2 (1); Alzheimer's disease 6 (1); Alzheimer's disease 4 (2); Alzheimer's disease 3 (3); Alzheimer's disease 17 (1); Alzheimer's disease 18 (1); Alzheimer's disease 9 (2); Presenile and Senile Dementia (6)
